Stargardt Disease 1 (Disorder)
Homo sapiens, Harmonizome dataset DisGeNET Gene-Disease Associations

Link: https://www.disgenet.org/browser/0/1/0/C1855465
Set type: disease
Association: gene-disease associations curated from genetic association studies
Measurement: genetic association by data aggregation from genome-wide association and other genetic association studies

Genes (22):
ABCA4, ABCG2, AMD1, ARMS2, BBS1, BEST1, CNGB3, COL11A1, COL11A2, CRB1, ELOVL4, ERG, FANCF, KCNV2, MYO7A, PLXNA2, PROM1, PRPH2, RPE, RPGR, TST, USP9X
